Organism: Rattus norvegicus
Source: Alliance of Genome Resources disease annotations
Evidence codes: IEA electronic annotation

Associated genes (1):
- Tbck (TBC1 domain containing kinase): implicated via orthology, IEA based on TBCK (Hsa)

Disease: infantile hypotonia with psychomotor retardation and characteristic facies-3
An autosomal recessive intellectual developmental disorder characterized by very poor, if any, psychomotor development, poor speech, inability to walk independently and onset at birth or in early infancy that has material basis in homozygous or compound heterozygous mutation in the TBCK gene on chromosome 4q24.
Identifier: DOID:0060935
Synonyms: IHPRF3; SYNDROMIC INFANTILE ENCEPHALOPATHY; TBCK-RELATED CONDITION; TBCK-RELATED DISORDERS; TBCK-related intellectual disability syndrome
Parent terms: is a autosomal recessive intellectual developmental disorder; is a Infantile Hypotonia with Psychomotor Retardation and Characteristic Facies
